Organism: Rattus norvegicus
Source: Reactome, Enrichment Map gene sets
Note: members projected from human orthologs

Genes (8):
- Dtx1 (deltex E3 ubiquitin ligase 1)
- Ubb (ubiquitin B)
- Dtx2 (deltex E3 ubiquitin ligase 2)
- Dtx4 (deltex E3 ubiquitin ligase 4)
- Ubbl1 (ubiquitin B like 1)
- Rps27a (ribosomal protein S27a)
- Ubc (ubiquitin C)
- Itch (itchy E3 ubiquitin protein ligase)

Pathway: Signaling by NOTCH1
Identifier: R-RNO-1980143.1
